# GO0030199 collagen fibril organization

Organism: Rattus norvegicus
Source: miEAA, miRWalk GO mature

microRNAs (2):
rno-miR-29b-3p, rno-miR-133a-3p
